Organism: Homo sapiens
Source: miEAA, miRTarBase mature

microRNAs (24):
hsa-miR-1225-3p hsa-miR-186-5p hsa-miR-211-3p hsa-miR-328-5p hsa-miR-4270 hsa-miR-4441 hsa-miR-4447 hsa-miR-4472 hsa-miR-4525 hsa-miR-4649-3p hsa-miR-5010-5p hsa-miR-520d-5p hsa-miR-524-5p hsa-miR-6134 hsa-miR-6731-5p hsa-miR-6754-5p hsa-miR-6760-5p hsa-miR-6795-5p hsa-miR-6885-5p hsa-miR-6887-5p hsa-miR-7109-5p hsa-miR-7156-3p hsa-miR-8085 hsa-miR-92a-2-5p

microRNA set: PTPN6
